Set: conferring
Species: Homo sapiens
Database: Harmonizome dataset GeneRIF Biological Term Annotations
Set type: biological term
Association: gene-biological term associations from literature-supported statements describing functions of genes
Measurement: association by literature curation

Genes (226):
ABCB1 ABCB9 ABL1 ACACB ADAM10 ADH1B ADIPOQ ADRB2 AGER AGT AGTR1 AIM2 AKT1 ALDH1A2 ALDH1A3 ANXA2 APC APOB APOE APOL2 BACE1 BAK1 BCR BMP6 BSND
CACNA1C CACNA1D CACNA1H CALCRL CANX CASP3 CASP7 CAV1 CCL2 CCL5 CCND1 CCR5 CCT6A CD55 CDKAL1 CDKN2A CDKN2B CETP CHMP2B CHRNA5 CLINT1 CLU COMT CR1 CREM
CST3 CYBB CYP1A1 CYP2C19 CYP2C9 DAOA DCDC2 DEFB4A DIO2 DLG4 DRD2 DRD3 EEF2K EGFR EGR1 ELAVL1 EMCN ERBB2 ERBB3 ESR2 F2 F8 FANCL FGFR2 FOXP3
FUT4 FUT7 FYN FZD3 G6PC1 GADD45A GOLGA4 GRIN2B GSTM1 GSTP1 GSTT1 HBB HIF1A HLA-B HLA-DQA1 HLA-DQB1 HLA-DRB1 HSD11B1 HSD11B2 HSPA13 HSPB1 HTR3A ICAM1 IDE IL10
IL17F IL1A IL1B IL1RN IL2 IL23R IL27 IL33R IL4R IL6R IRF5 IRS1 IRX4 ITGA4 KCNN4 KCNQ1 KCNQ2 KDM1A KLF7 LRRK2 LTA MAOA MAP3K12 MBL2 MEFV
MIR106A MIR125B1 MIR21 MIR222 MIR519A1 MIR591 MMP1 MMP2 MMP7 MMP9 MRE11 MS4A8 MTHFR MUTYH MYC NFKB1 NKAPL NOG NPPB NR1I3 NR3C1 NR3C2 NR4A2 NRAS NRG1
NUDT1 NUP98 OPRD1 OXTR PDIA2 PEMT PFKL PIGA PIK3CA PLAU PLEKHA8 PMAIP1 PPARG PPP1R1B PPP2R2B PRKAA1 PRKCD PRKDC PROP1 PRRX1 PSEN1 PSENEN PSMA6 PTGER4 PTH1R
PTPN6 PTPRR PYY RAB3A RBBP8 RBPJ RELA RET RNLS RTKN S100A11 SAT1 SCN10A SERPIND1 SERPING1 SFRP2 SKIC2 SLC17A7 SLC25A12 SLC29A1 SLC30A8 SLC4A1 SLC6A2 SLC6A3 SLC6A4
SNAI1 SP1 SPARCL1 SYN2 SYP TCF4 TCF7L2 TG TGFB1 TH TK1 TNF TNFSF10 TP53 TTR VDR VEGFA VLDLR WNT5B WWOX XIAP XRCC2 XRCC3 XRCC4 ZAP70
ZNF804A
